Set: Adult
Species: Homo sapiens
Database: Enrichr library Jensen TISSUES
Set type: genes or proteins expressed in a tissue or cell type
Resource: http://tissues.jensenlab.org/

Genes (917):
18S A2M ABCB1 ABCB4 ABCC8 ABCG2 ABL1 ACAN ACE ACHE ACP5 ACTB ACTC1 ACTG1 ACVRL1 ADAMTS13 ADAMTS2 ADCYAP1 ADIPOQ ADIRF ADM ADORA1 ADRB1 ADRB2 ADRB3
ADSL AFF1 AFP AGRN AGRP AGT AGTR1 AGTR2 AHSG AIF1 AKR1C1 AKT1 ALB ALCAM ALDOB ALK ALPL ALPP AMD1 AMH ANGPT1 ANGPT2 ANPEP ANXA5 AP5B1
APEX1 APOA1 APOB APOC3 APOE APP AQP1 AQP4 AR ARSA ASCL1 ASPSCR1 ASRGL1 ATP12A ATP2A2 ATP4A ATRN ATRX AVP AVPR2 B2M B3GAT1 BAALC BACE1 BBS2
BCAN BCHE BCL11A BCL2A1 BCL2L1 BCS1L BDNF BGLAP BGN BMI1 BMP2 BMP4 BMP6 BMP7 BRD4 BSN C3 CA1 CA2 CA4 CABIN1 CACNA1C CALB1 CALB2 CALCA
CALM1 CALM2 CALM3 CAMP CARD16 CARTPT CASP3 CASP8 CASR CAT CAV1 CAV3 CBS CCAR1 CCK CCL2 CCL5 CCN2 CCND1 CCND2 CCR5 CCT3 CD19 CD1A CD2
CD22 CD27 CD2AP CD33 CD34 CD38 CD4 CD40 CD40LG CD44 CD5 CD59 CD68 CD7 CD79A CD80 CD86 CD8A CDH1 CDH17 CDH2 CDH5 CDK4 CDK5 CDKN1B
CDKN1C CDKN2A CEACAM5 CEBPA CEP70 CFH CFTR CHAT CHGA CHL1 CHRNA4 CLN3 CLU CMAS CNBP CNR1 CNTF COG2 COL1A1 COL2A1 COLQ COMT CORT CP CR1
CREB1 CREM CRH CRHR1 CRP CRX CRYAA CRYGS CSF1R CSF2 CSF3 CST3 CTLA4 CTNNB1 CTNNBL1 CTSB CTSD CTSL CWC22 CXCL10 CXCL12 CXCL8 CXCR4 CYB5A CYBB
CYCS CYGB CYP11A1 CYP17A1 CYP19A1 CYP1A1 CYP1A2 CYP21A2 CYP2B6 CYP2C19 CYP2C9 CYP2D6 CYP2E1 CYP3A4 CYP3A5 CYP3A7 DAG1 DAZL DBH DCN DCX DCXR DDX41 DECR1 DEGS1
DHH DICER1 DISC1 DLG4 DLK1 DLL1 DMD DMPK DMRT1 DNAJC5 DNM2 DNMT1 DNMT3A DNMT3B DNTT DPP4 DRD2 DRD4 DUSP26 DYRK1A EDA EDN1 EFNB2 EFS EGF
EGFR EGR1 ELANE ELAVL3 ELAVL4 ELN ENG ENO2 EP300 EPCAM EPGN EPHA1 EPHA4 EPHA5 EPO EPOR ERAS ERBB2 ERBB4 ERICD ESR1 ESR2 ETV3 ETV6 EZH2
F2 F3 F7 F8 F9 FABP7 FASLG FBF1 FBL FBN1 FBXW2 FCGR3A FCGR3B FGF1 FGF13 FGF2 FGF23 FGF7 FGFR1 FGFR2 FGFR3 FGFR4 FHL1 FLG FLNA
FLNC FLT1 FLT3 FLT4 FMR1 FN1 FOS FOXA2 FOXL2 FOXM1 FOXO1 FOXO3 FOXP2 FOXP3 FSHR FST FTO FUS FUT4 G6PC1 GAA GAD1 GAD2 GAL GALC
GAP43 GAPDH GARS1 GAST GATA1 GATA2 GATA3 GATA4 GATA6 GBA1 GC GCG GCK GDF5 GDNF GFAP GFPT1 GFPT2 GFRA1 GGT1 GGT2P GH1 GHR GHRH GHRL
GHSR GJA1 GJA5 GJB1 GJB2 GJB6 GJC1 GJD2 GLA GLB1 GLI1 GLI3 GLP1R GLS2 GLUL GNE GNPDA2 GNRH1 GOT2 GPHN GPX4 GRIA1 GRIA2 GRIA4 GRIN1
GRIN2A GRIN2B GRIN2C GRM1 GRM5 GRP GSR GSTM1 GYPA H2BC21 H3-3A H3-3B HAMP HAND2 HAS1 HBA1 HBA2 HBB HBD HBE1 HBEGF HBG1 HBZ HCCS HCK
HCRT HEXA HFE HGF HHEX HIF1A HINT1 HLA-A HLA-DQA1 HLA-DRB1 HMGA2 HMOX1 HNF1A HNF4A HOXA10 HOXA9 HP HPGDS HPRT1 HRAS HSD11B1 HSD11B2 HSD17B6 HSD3B1 HSP90AA1
HSPA1A HSPA4 HSPB1 HSPB2-C11orf52 HSPB3 HTR1A HTR1B HTR2A HTR2C HTR3A HTR7 HTT IAPP IARS1 IBSP ICAM1 ID2 IDH1 IDH2 IER3IP1 IFNA1 IFNB1 IFNG IGF1 IGF1R
IGF2 IGF2R IGFBP1 IGFBP2 IGFBP3 IGFBP4 IGFBP7 IHH IKZF1 IL10 IL13 IL15 IL17A IL18 IL1A IL1B IL1RN IL2 IL2RA IL3 IL4 IL5 IL6 IL7 IMPACT
INS INSL3 IRF6 IRS1 ISL1 ITGA2 ITGA2B ITGAM ITGB1 ITSN2 IVD JAG1 JAK2 JUN KANTR KCND2 KCNH1 KCNJ11 KDR KISS1 KISS1R KIT KITLG KLF1 KLF4
KLK3 KLK4 KMT2A KNG1 KRAS KRT14 KRT18 KRT19 KRT7 KRT8 LAD1 LARS1 LBX1 LCN2 LCT LEP LEPR LGALS4 LGR5 LIF LIN28A LIPA LOX LPA LPL
LRP5 LRSAM1 LTBP3 LY86 LY96 LYZ MAG MAN1C1 MAOA MAP1B MAP2 MAP2K7 MAPK14 MAPK3 MAPK8 MAPT MARCHF7 MARK3 MB MBNL1 MBP MC3R MC4R MCAM MDK
MDM2 MECP2 MEF2A MEF2C MET MGAM MGMT MLX MMD MME MMP1 MMP13 MMP2 MMP3 MMP8 MMP9 MN1 MPL MPO MRAP MS4A2 MSTN MT-CO1 MT-CYB MT-ND1
MTHFR MTOR MYC MYCN MYF5 MYF6 MYH11 MYH6 MYH7 MYOC MYOD1 MYOG NANOG NCAM1 NCAN NDUFS2 NDUFS3 NDUFS4 NDUFS7 NEFH NEFM NES NEUROD1 NEUROG2 NEUROG3
NF1 NF2 NGF NGFR NHS NID1 NKX2-1 NKX2-2 NKX2-5 NKX6-1 NKX6-2 NOD2 NOG NOS1 NOS3 NOTCH1 NOTCH2 NOTCH3 NOTCH4 NOTUM NPC1 NPHS2 NPL NPM1 NPPA
NPPB NPS NPY NR1I2 NR3C1 NR3C2 NR4A2 NR5A1 NRAS NRG1 NRGN NRL NRTN NT5E NTF3 NTF4 NTRK1 NTRK2 NTRK3 NTS NUTM1 OCLN ODC1 OGA OLIG2
OMG OMP OPRM1 OPTN OTX2 OXT OXTR PAX2 PAX3 PAX4 PAX5 PAX6 PAX7 PBX1 PDE5A PDGFB PDGFRA PDGFRB PDX1 PDYN PENK PGF PGR PHEX PIK3C2A
PIM1 PIR PIWIL1 PIWIL4 PKD1 PKHD1 PLA2G1B PLA2R1 PLAT PLG PNMT PNP POLG POMC PON1 POSTN POU5F1 PPARA PPARG PPARGC1A PPIG PPP1R12A PPP1R1B PPY PRDM10
PRKD1 PRL PROM1 PROS1 PSEN1 PSMA7 PTCH1 PTCRA PTEN PTGS2 PTH PTHLH PTN PTPN11 PTPRC PTPRN PTPRU PTPRZ1 PTS PVALB PYURF PYY RARS1 RASL12 RBFOX3
RBP1 RBPJ RDH11 RELN REN RET RETN RFXANK RHNO1 RHO RHOA RNASE3 RPS19 RPS6KB1 RPTOR RRS1 RTEL1 RTEL1-TNFRSF6B RTN4 RTN4R RUNX1 RUNX2 RYR1 S100A8 S100B
SAMHD1 SCGB1D4 SCLY SCN2A SCN4A SCN5A SCN8A SDF4 SELE SELL SELP SEMA3A SERPINA1 SERPINA6 SERPINA7 SERPINC1 SERPINE1 SERPINF2 SFTPB SFTPC SHBG SHH SHOX SHPK SIRT1
SIX1 SLC12A2 SLC12A5 SLC17A6 SLC17A7 SLC18A2 SLC18A3 SLC1A2 SLC1A3 SLC22A4 SLC25A13 SLC2A1 SLC2A2 SLC2A4 SLC30A10 SLC30A8 SLC32A1 SLC4A1 SLC50A1 SLC6A1 SLC6A2 SLC6A3 SLC6A4 SLITRK1 SMAD2
SMAD3 SMARCA4 SMARCB1 SMN1 SMOC1 SMUG1 SNAP25 SNCA SNRPD1 SOCS3 SOD1 SOST SOX10 SOX2 SOX6 SOX9 SPARC SPP1 SPTA1 SRC SRF SRY SST ST8SIA2 STAR
STAT3 STAT5A STAT5B STRA8 SULT2A1 SYN1 SYP TAC1 TACR1 TAL1 TARDBP TAT TCAP TCF3 TCF7L2 TCOF1 TEK TERT TET2 TF TFE3 TFRC TG TGFB1 TGFB2
TGFB3 TGM2 TH THAP1 THPO THY1 TIMELESS TIMP1 TIMP2 TJP1 TLR2 TLR4 TMEM18 TMEM37 TMSB4X TNC TNF TNFRSF10A TNFRSF11B TNFRSF1A TNFRSF1B TNFRSF25 TNFRSF8 TNFSF11 TNNI1
TNNI3 TNNT1 TNNT2 TNR TOR1A TP53 TPH1 TRH TRIM33 TRIM37 TRPV1 TTN TTR TUBB3 TWIST1 TYRO3 UBL4A UCHL1 UCP1 UCP2 UGT1A1 UTRN VCAM1 VCAN VCL
VDR VEGFA VIP VKORC1 VWF WASF1 WASF2 WASF3 WDTC1 WNT1 WNT3A WNT4 WNT5A WT1 XK ZIC3 ZMYM2
